LU-139
Homo sapiens, Harmonizome dataset Sanger Dependency Map Cancer Cell Line Proteomics

cell line derived from Small Cell Lung Carcinoma Tumour (Cell Model Passports, SIDM00293)

Link: https://cellmodelpassports.sanger.ac.uk/passports/SIDM00293
Set type: cell line
Association: gene-cell line associations by differential expression of genes across cell lines
Measurement: protein expression by mass spectrometry

Higher abundance (99):
ACACA, AKAP1, AP1S2, ATP6V1A, C8orf33, CAND1, CBX1, CBX5, CDK4, CDYL, CEL, CEP170, CHD7, CHTF8, CIRBP, CKB, COL1A2, CPS1, DCAF16, DCAKD, DDB1, DDX39A, DDX5, DDX6, DYNLL2,
EIF4A3, ELAVL2, ENO2, ENY2, FADS2, FN1, FOXK2, FXR2, GABARAPL2, GAL, GBP6, GCDH, GMIP, GPHN, GPRIN1, GTF2E1, HMGN2, ILF2, IRGQ, KANK1, KPNA2, KPNB1, LOC105371637, LOC105373961, LOC646034,
LRBA, MADD, MAPT, MBIP, MLKL, MSI2, MTA1, MTCL2, MTFR1L, NCAM1, NDUFS2, NLE1, NSF, PDCD2L, PEG10, PET117, PHIP, PODXL2, POGLUT1, POLR2B, POLR2H, PPAT, PRX, RAB28, RAVER2,
RBBP4, ROBO1, RPA1, RPA2, RPRD1A, RTN3, SHC1, SHTN1, SLC25A19, SLU7, SMARCA5, SUMO2, TBCD, THBS1, TNPO2, TRIM4, TRPC3, TUBB2B, TUBB3, UBE2T, UBTF, VTN, XPO5, YBX1

Lower abundance (98):
- CAPN1 (calpain 1)
- CLIP2 (CAP-Gly domain containing linker protein 2)
- TNIK (TRAF2 and NCK interacting kinase)
- PICALM (phosphatidylinositol binding clathrin assembly protein)
- PARD3 (par-3 family cell polarity regulator)
- C11orf68 (chromosome 11 open reading frame 68)
- GPATCH1 (G-patch domain containing 1)
- CLU (clusterin)
- WDR44 (WD repeat domain 44)
- SRFBP1 (serum response factor binding protein 1)
- VMA22 (vacuolar ATPase assembly factor VMA22)
- HLA-A (major histocompatibility complex, class I, A)
- GOLGA7 (golgin A7)
- ANLN (anillin, actin binding protein)
- AP3M1 (adaptor related protein complex 3 subunit mu 1)
- TESC (tescalcin)
- CENPK (centromere protein K)
- TAOK2 (TAO kinase 2)
- INTS5 (integrator complex subunit 5)
- YIPF6 (Yip1 domain family member 6)
- ERLIN1 (ER lipid raft associated 1)
- RNF113A (ring finger protein 113A)
- FZD6 (frizzled class receptor 6)
- RHOG (ras homolog family member G)
- GLIPR2 (GLI pathogenesis related 2)
- GNAI2 (G protein subunit alpha i2)
- NAAA (N-acylethanolamine acid amidase)
- OSBPL10 (oxysterol binding protein like 10)
- CRTAP (cartilage associated protein)
- STX7 (syntaxin 7)
- NBN (nibrin)
- SUCLG1 (succinate-CoA ligase GDP/ADP-forming subunit alpha)
- ILK (integrin linked kinase)
- SYNM (synemin)
- ANXA11 (annexin A11)
- COL6A3 (collagen type VI alpha 3 chain)
- PEBP1 (phosphatidylethanolamine binding protein 1)
- GSTO1 (glutathione S-transferase omega 1)
- ARMCX2 (armadillo repeat containing X-linked 2)
- LRRC1 (leucine rich repeat containing 1)
- QKI (QKI, KH domain containing RNA binding)
- CAPNS1 (calpain small subunit 1)
- HAUS5 (HAUS augmin like complex subunit 5)
- IL27RA (interleukin 27 receptor subunit alpha)
- ALG13 (ALG13 UDP-N-acetylglucosaminyltransferase subunit)
- ZC3HAV1 (zinc finger CCCH-type containing, antiviral 1)
- SLC25A24 (solute carrier family 25 member 24)
- NUBPL (NUBP iron-sulfur cluster assembly factor, mitochondrial)
- CABP7 (calcium binding protein 7)
- XPNPEP3 (X-prolyl aminopeptidase 3)
- ALDH3B1 (aldehyde dehydrogenase 3 family member B1)
- LRCH1 (leucine rich repeats and calponin homology domain containing 1)
- HLA-C (major histocompatibility complex, class I, C)
- GNG12 (G protein subunit gamma 12)
- LOC105376613 (uncharacterized LOC105376613)
- RRAS2 (RAS related 2)
- ABI1 (abl interactor 1)
- NUMB (NUMB endocytic adaptor protein)
- LRCH3 (leucine rich repeats and calponin homology domain containing 3)
- ERLEC1 (endoplasmic reticulum lectin 1)
- WASF2 (WASP family member 2)
- MIER1 (MIER1 transcriptional regulator)
- VPS28 (VPS28 subunit of ESCRT-I)
- ARHGEF12 (Rho guanine nucleotide exchange factor 12)
- LAMP2 (lysosome associated membrane protein 2)
- PLIN3 (perilipin 3)
- WNK2 (WNK lysine deficient protein kinase 2)
- KIF15 (kinesin family member 15)
- ACADS (acyl-CoA dehydrogenase short chain)
- IQGAP3 (IQ motif containing GTPase activating protein 3)
- ASAP1 (ArfGAP with SH3 domain, ankyrin repeat and PH domain 1)
- TMEM41B (transmembrane protein 41B)
- PNPLA6 (patatin like domain 6, lysophospholipase)
- ARMCX4 (armadillo repeat containing X-linked 4)
- TMEM109 (transmembrane protein 109)
- TEX14 (testis expressed 14, intercellular bridge forming factor)
- TACC1 (transforming acidic coiled-coil containing protein 1)
- TOM1L2 (target of myb1 like 2 membrane trafficking protein)
- S100A10 (S100 calcium binding protein A10)
- HCLS1 (hematopoietic cell-specific Lyn substrate 1)
- VMA21 (vacuolar ATPase assembly factor VMA21)
- TMEM167A (transmembrane protein 167A)
- CLIC1 (CLIC family member 1)
- OVCA2 (OVCA2 serine hydrolase domain containing)
- PLAG1 (PLAG1 zinc finger)
- GSTK1 (glutathione S-transferase kappa 1)
- KRT73 (keratin 73)
- MAN2B1 (mannosidase alpha class 2B member 1)
- UCKL1 (uridine-cytidine kinase 1 like 1)
- RANBP10 (RAN binding protein 10)
- ITPA (inosine triphosphatase)
- OPA3 (outer mitochondrial membrane lipid metabolism regulator OPA3)
- WDPCP (WD repeat containing planar cell polarity effector)
- BEND3 (BEN domain containing 3)
- PLEC (plectin)
- CST3 (cystatin C)
- TMOD3 (tropomodulin 3)
- ALDH7A1 (aldehyde dehydrogenase 7 family member A1)
